Organism: Homo sapiens
Source: LncTarD

Positively regulated targets (2):
- PTEN (phosphatase and tensin homolog): Colorectal cancer, cell viability(-);cell proliferation(-);apoptosis process(+); PMID 32092325
- CBX5 (chromobox 5): Malignant glioma, cell proliferation(+);apoptosis process(-); PMID 34274429

Negatively regulated targets (6):
- MIR590 (microRNA 590): Gastric cancer, sponge, WNT/beta-catenin signaling pathway(-);cancer progression(-); PMID 33194632
- CCND1 (cyclin D1): Gastric cancer, WNT/beta-catenin signaling pathway(-); PMID 33194632
- MIR27A (microRNA 27a): Gastric cancer, sponge, WNT/beta-catenin signaling pathway(-);cancer progression(-); PMID 33194632
- MIR21 (microRNA 21): Gastric cancer, sponge, WNT/beta-catenin signaling pathway(-);cancer progression(-); PMID 33194632
- CDCA4 (cell division cycle associated 4): Osteosarcoma, ceRNA(miR-503-5p), cell proliferation(+);cell invasion(+);cell migration(+); PMID 33640603
- MYC (MYC proto-oncogene, bHLH transcription factor): Gastric cancer, WNT/beta-catenin signaling pathway(-); PMID 33194632

Regulator (lncRNA or gene): LINC02381 (long independently transcribed non-coding RNA 2381)
